developmental and epileptic encephalopathy 74
Danio rerio, Alliance of Genome Resources disease annotations

A developmental and epileptic encephalopathy characterized by onset in the first months of life of refractory seizures and severe global developmental delay with hypotonia, severe motor impairment, roving eye movements, and absent language that has material basis in heterozygous mutation in the GABRG2 gene on chromosome 5q34.

Identifier: DOID:0112210
Synonyms: DEE74; early infantile epileptic encephalopathy 74; EIEE74
Parent terms: is a early infantile epileptic encephalopathy; is a autosomal dominant disease; is a developmental and epileptic encephalopathy
Evidence codes: IEA electronic annotation

Associated genes (1):
- gabrg2 (gamma-aminobutyric acid type A receptor subunit gamma2): implicated via orthology, IEA based on GABRG2 (Hsa)
